protein transmembrane transport
Saccharomyces cerevisiae S288C, Gene Ontology annotations

The process in which a protein is transported across a membrane.

Identifier: GO:0071806
Synonyms: protein membrane transport
Parent terms: is a protein transport; is a transmembrane transport
Child terms with annotated genes: intracellular protein transmembrane transport (74)
Aspect: biological process
Evidence codes: IEA electronic annotation

Genes annotated directly: involved in, IEA (10):
BCS1, GET1, GET2, HSP104, TIM12, TIM18, TIM22, TIM54, TOM5, WSC4

Complexes and other annotated entities (1):
- TIM23 mitochondrial inner membrane pre-sequence translocase complex, motor variant: involved in, IEA

Further genes annotated to more specific terms (74):
- ACL4 (Acl4p)
- AFG3 (AAA family ATPase AFG3)
- CAJ1 (Caj1p)
- DJP1 (Djp1p)
- FRT1 (Frt1p)
- FRT2 (Frt2p)
- GPD1 (glycerol-3-phosphate dehydrogenase (NAD(+)) GPD1)
- ICE2 (Ice2p)
- KAR2 (Hsp70 family ATPase KAR2)
- LHS1 (Hsp70 family chaperone LHS1)
- LYS1 (saccharopine dehydrogenase (NAD+, L-lysine-forming))
- MCX1 (Mcx1p)
- MDH2 (malate dehydrogenase MDH2)
- MDJ2 (Mdj2p)
- MGE1 (mitochondrial nucleotide exchange factor MGE1)
- MGR2 (Mgr2p)
- PAM16 (import motor complex subunit PAM16)
- PAM17 (Pam17p)
- PAM18 (Pam18p)
- PEX1 (AAA family ATPase peroxin 1)
- PEX10 (ubiquitin-protein ligase peroxin 10)
- PEX12 (ubiquitin-protein ligase peroxin 12)
- PEX13 (peroxin PEX13)
- PEX14 (Pex14p)
- PEX15 (Pex15p)
- PEX17 (Pex17p)
- PEX18 (Pex18p)
- PEX2 (ubiquitin-protein ligase peroxin 2)
- PEX21 (Pex21p)
- PEX22 (ubiquitin-protein transferase activating protein PEX22)
- PEX25 (Pex25p)
- PEX39 (peroxin PEX39)
- PEX4 (E2 ubiquitin-protein ligase peroxin 4)
- PEX5 (Pex5p)
- PEX6 (AAA family ATPase peroxin 6)
- PEX7 (Pex7p)
- PEX8 (Pex8p)
- PEX9 (Pex9p)
- SAM35 (SAM complex subunit SAM35)
- SAM37 (SAM complex subunit SAM37)
- SAM50 (SAM complex subunit SAM50)
- SBH1 (Arf family guanine nucleotide exchange factor SBH1)
- SBH2 (Arf family guanine nucleotide exchange factor SBH2)
- SEC61 (translocon subunit SEC61)
- SEC62 (Sec63 complex subunit SEC62)
- SEC63 (protein-transporting protein SEC63)
- SEC66 (Sec63 complex subunit SEC66)
- SEC72 (Sec63 complex subunit SEC72)
- SIL1 (Sil1p)
- SRP14 (RNA-binding signal recognition particle subunit SRP14)
- SRP54 (RNA-binding signal recognition particle subunit SRP54)
- SSA1 (Hsp70 family ATPase SSA1)
- SSA2 (Hsp70 family chaperone SSA2)
- SSA3 (Hsp70 family ATPase SSA3)
- SSA4 (Hsp70 family chaperone SSA4)
- SSC1 (Hsp70 family ATPase SSC1)
- SSH1 (Ssh1p)
- SSS1 (translocon subunit SSS1)
- STE24 (zinc metalloprotease)
- TIM17 (protein transporter TIM17)
- TIM21 (Tim21p)
- TIM23 (protein transporter TIM23)
- TIM44 (protein translocase subunit TIM44)
- TIM50 (protein translocase subunit TIM50)
- TOM20 (TOM complex receptor protein TOM20)
- TOM22 (Tom22p)
- TOM40 (TOM complex pore protein TOM40)
- TOM6 (Tom6p)
- TOM7 (Tom7p)
- TOM70 (protein channel TOM70)
- TOM71 (protein channel TOM71)
- XDJ1 (Xdj1p)
- YME1 (i-AAA protease YME1)
- ZIM17 (Zim17p)
